Gene set: anaphase-promoting complex (GO:0005680)
Species: Caenorhabditis elegans
Database: WormEnrichr library Coexpression Predicted GO Cellular Component 2018
Set type: genes predicted for the term from their co-expression with genes already linked to it

Genes (45):
- nop-1 (Pseudocleavage protein nop-1)
- cep-1 (Transcription factor cep-1)
- isw-1 (Chromatin-remodeling complex ATPase chain isw-1)
- pold-1 (DNA polymerase delta catalytic subunit)
- rad-50 (DNA repair protein rad-50;Zinc-hook domain-containing protein)
- mre-11 (Double-strand break repair protein mre-11)
- msh-2 (DNA mismatch repair proteins mutS family domain-containing protein)
- pole-1 (DNA polymerase epsilon catalytic subunit)
- drsh-1 (Ribonuclease 3)
- gon-4 (GON-4-like protein)
- npp-10 (Nuclear pore complex protein Nup98)
- spd-2 (Spindle-defective protein 2)
- dna-2 (DNA replication ATP-dependent helicase/nuclease DNA2)
- klp-19 (Kinesin-like protein klp-19)
- glp-1 (glp-1/Notch intracellular domain)
- mes-4 (Histone-lysine N-methyltransferase mes-4)
- aspm-1 (Calponin-homology (CH) domain-containing protein)
- msh-5 (MutS protein homolog 5)
- spd-5 (Spindle-defective protein 5)
- mtr-4 (mRNA transport homolog 4)
- htp-3 (HORMA domain-containing protein)
- cku-70 (Ku domain-containing protein)
- smc-6 (Structural maintenance of chromosomes protein 6 homolog smc-6)
- tim-1 (Protein timeless homolog)
- scc-1 (Sister chromatid cohesion protein 1)
- icp-1 (Inner centromere protein ARK-binding domain-containing protein)
- smc-4 (Structural maintenance of chromosomes protein 4)
- eri-1 (3'-5' exonuclease eri-1)
- orc-1 (Origin recognition complex subunit 1)
- plk-1 (Serine/threonine-protein kinase plk-1)
- zen-4 (Kinesin-like protein)
- hira-1 (Protein HIRA;Protein HIRA-like C-terminal domain-containing protein)
- him-17 (High Incidence of Males (increased X chromosome loss))
- hsr-9 (Protein hsr-9)
- smc-5 (Structural maintenance of chromosomes protein 5)
- bmk-1 (Kinesin-like protein)
- dcr-1 (Death-promoting deoxyribonuclease)
- ani-1 (Anillin-like protein 1)
- him-1 (Structural maintenance of chromosomes protein 1)
- lex-1 (Tat-binding homolog 7)
- pig-1 (Maternal embryonic leucine zipper kinase)
- ythc-2 (putative ATP-dependent RNA helicase spindle-E)
- npp-15 (Nuclear pore complex protein 15)
- wapl-1 (WAPL domain-containing protein;Wings apart-like protein homolog 1)
- sin-3 (Paired amphipathic helix protein sin-3)
